Organism: Arabidopsis thaliana
Source: Gene Ontology annotations
Aspect: molecular function
Evidence codes: IBA biological aspect of ancestor

Genes annotated directly: enables, IBA (8):
AT1G17450, AT1G19485, AT1G59470, AT2G45100, AT3G49410, AT4G35540, AT5G24450, MEE65

GO term: RNA polymerase III general transcription initiation factor activity
A general transcription initiation factor activity that contributes to transcription start site selection and transcription initiation of genes transcribed by RNA polymerase III. Factors required for RNA polymerase III transcription initiation include TFIIIA, TFIIIB and TFIIIC. RNA polymerase III transcribes genes encoding short RNAs, including tRNAs, 5S rRNA, U6 snRNA, the short ncRNA component of RNases P, the mitochondrial RNA processing (MRP) RNA, the signal recognition particle SRP RNA, and in higher eukaryotes a number of micro and other small RNAs, though there is some variability across species as to whether a given small noncoding RNA is transcribed by RNA polymerase II or RNA polymerase III.
Identifier: GO:0000995
Synonyms: RNA polymerase III general initiation factor activity
Parent terms: is a general transcription initiation factor activity
